Organism: Drosophila melanogaster
Source: FlyEnrichr library GO Biological Process 2018
Set type: genes annotated to a Gene Ontology biological process

Genes (18):
arm arr dsh flw fz fz2 fz3 fz4 lgs otk otk2 pan Pp1-87B Pp1alpha-96A pygo smo wg Wnt2

Set: canonical Wnt signaling pathway (GO:0060070)
